Organism: Sus scrofa
Source: Gene Ontology annotations
Aspect: molecular function
Evidence codes: IBA biological aspect of ancestor; IEA electronic annotation

Genes annotated directly (4):
- TPP1 (tripeptidyl peptidase 1): enables, IBA; IEA
- DPP4 (dipeptidyl peptidase 4): enables, IEA
- ACE (angiotensin I converting enzyme): enables, IEA
- TPP2 (tripeptidyl peptidase 2): enables, IEA; IBA

GO term: tripeptidyl-peptidase activity
Catalysis of the release of an N-terminal tripeptide from a polypeptide.
Identifier: GO:0008240
Parent terms: is a serine-type exopeptidase activity
